TTP catabolic process
Escherichia coli K-12, Gene Ontology annotations

The chemical reactions and pathways resulting in the breakdown of TTP, ribosylthymine triphosphate.

Identifier: GO:0046047
Synonyms: TTP breakdown; TTP catabolism; TTP degradation; TTP hydrolysis
Parent terms: is a pyrimidine ribonucleoside triphosphate catabolic process; is a pyrimidine ribonucleotide catabolic process; is a TTP metabolic process
Aspect: biological process
Evidence codes: IBA biological aspect of ancestor

Genes annotated directly (1):
- mazG (nucleoside triphosphate pyrophosphohydrolase): involved in, IBA
